regulation of cellular response to drug
Rattus norvegicus, Gene Ontology annotations

Any process that modulates the frequency, rate or extent of cellular response to drug.

Identifier: GO:2001038
Parent terms: is a regulation of cellular process; is a regulation of response to drug
Regulates: regulates cellular response to xenobiotic stimulus
Child terms with annotated genes: negative regulation of cellular response to drug (1); positive regulation of cellular response to drug (1)
Aspect: biological process
Evidence codes: IDA direct assay; ISO sequence orthology

Genes annotated directly (2):
- Pon3 (paraoxonase 3): involved in, ISO
- Abcc1 (ATP binding cassette subfamily C member 1): involved in, IDA PMID:15198509

Further genes annotated to more specific terms (2):
Mir130b, Sufu
